Gene set: Decreased Macrophage Cell Number MP:0003884
Species: Mus musculus
Database: Enrichr library MGI Mammalian Phenotype Level 4 2024
Set type: genes associated with a phenotype
Resource: http://www.informatics.jax.org/

Genes (54):
- Shcbp1 (Shc SH2-domain binding protein 1)
- Trem2 (triggering receptor expressed on myeloid cells 2)
- Rad50 (RAD50 double strand break repair protein)
- Thbs4 (thrombospondin 4)
- Riox2 (ribosomal oxygenase 2)
- Trib1 (tribbles pseudokinase 1)
- Prkdc (protein kinase, DNA activated, catalytic polypeptide)
- Gmds (GDP-mannose 4, 6-dehydratase)
- Mdk (midkine)
- Birc3 (baculoviral IAP repeat-containing 3)
- Itgb2 (integrin beta 2)
- Itgb3 (integrin beta 3)
- Bcl3 (B cell leukemia/lymphoma 3)
- Nr3c1 (nuclear receptor subfamily 3, group C, member 1)
- Csf1r (colony stimulating factor 1 receptor)
- Pik3cg (phosphatidylinositol-4,5-bisphosphate 3-kinase catalytic subunit gamma)
- Cxcl14 (C-X-C motif chemokine ligand 14)
- Hmox1 (heme oxygenase 1)
- Irf8 (interferon regulatory factor 8)
- Ccr4 (C-C motif chemokine receptor 4)
- Gjd4 (gap junction protein, delta 4)
- Ccr7 (C-C motif chemokine receptor 7)
- Ifnb1 (interferon beta 1, fibroblast)
- Msi2 (musashi RNA-binding protein 2)
- Rarres2 (retinoic acid receptor responder (tazarotene induced) 2)
- Lyst (lysosomal trafficking regulator)
- Apc (APC, WNT signaling pathway regulator)
- CCL13
- Fam3d (FAM3 metabolism regulating signaling molecule D)
- Kmt2e (lysine (K)-specific methyltransferase 2E)
- Gpr68 (G protein-coupled receptor 68)
- Ccbe1 (collagen and calcium binding EGF domains 1)
- Npffr2 (neuropeptide FF receptor 2)
- Bhlhe41 (basic helix-loop-helix family, member e41)
- Mfap2 (microfibrillar-associated protein 2)
- Csf1 (colony stimulating factor 1 (macrophage))
- Epsti1 (epithelial stromal interaction 1)
- Spi1 (Spi-1 proto-oncogene)
- Mfng (MFNG O-fucosylpeptide 3-beta-N-acetylglucosaminyltransferase)
- Ccr2 (C-C motif chemokine receptor 2)
- Arhgap15 (Rho GTPase activating protein 15)
- Ifngr1 (interferon gamma receptor 1)
- Ms4a7 (membrane-spanning 4-domains, subfamily A, member 7)
- Lancl2 (LanC (bacterial lantibiotic synthetase component C)-like 2)
- Adgre1 (adhesion G protein-coupled receptor E1)
- Flt3l (FMS-like tyrosine kinase 3 ligand)
- Il13 (interleukin 13)
- Myd88 (myeloid differentiation primary response gene 88)
- Arpc1b (actin related protein 2/3 complex, subunit 1B)
- Ptn (pleiotrophin)
- Itgam (integrin alpha M)
- Lgals3 (lectin, galactose binding, soluble 3)
- Spp1 (secreted phosphoprotein 1)
- Ccdc92 (coiled-coil domain containing 92)
